# CMK-11-5

Organism: Homo sapiens
Source: Enrichr library DepMap CRISPR GeneDependency CellLines 2023
Set type: genes whose CRISPR knockout reduces the fitness of a cancer cell line
Resource: https://depmap.org/

Genes (539):
AARS2, ABHD11, ABHD15, ACACA, ADSS2, AHCYL1, ALDOC, ANKRD11, ANKRD49, ANP32E, AP1G1, APBB1IP, APC, APRT, ARF3, ARHGAP11A, ARL4D, ARMC10, ARPP19, ARSA, ATIC, ATN1, ATP1B3, ATP23, ATP5IF1,
ATP5MC1, ATP5ME, ATP5MG, AURKAIP1, B3GNT2, BAD, BAP1, BAZ1B, BBLN, BCDIN3D, BLTP2, BRAT1, BRCA2, BRMS1, BSN, C16orf86, C17orf58, C1QBP, C22orf39, C2orf68, CA5A, CAB39, CAD, CARM1, CBFB,
CCDC137, CCDC30, CCDC88B, CCIN, CCND3, CDC25A, CDCA3, CDK13, CDK2AP2, CDK6, CDKN2AIP, CEPT1, CHD8, CHKA, CHRAC1, CHRNG, CIMAP2, CITED4, CLK2, CLPP, CLUH, CMC1, CMIP, CNOT12, CNOT2,
COASY, COG4, COPS9, COQ2, COX18, COX5B, COX6C, CPAMD8, CREBBP, CSF2RB, CSH2, CYC1, CYP27B1, DAP, DAZAP1, DCAF6, DCAKD, DDI2, DDX17, DDX43, DEPDC5, DHODH, DHX30, DIP2B, DLK2,
DLST, DMAC1, DNAJA1, DNAJB12, DOLK, DOT1L, DPM3, DUSP10, DUXA, DYNLT1, E2F1, E2F3, EED, EEF1AKMT3, EEIG2, EFR3A, EGR4, EHMT2, ELF2, ELMOD3, ELOA, EMC6, ENDOG, ENKD1, ENO1,
ENPP7, EPB42, EPC1, EPC2, EPOP, ERAL1, ETV6, FAF2, FAM229A, FAM50A, FAR2, FBLIM1, FDX1, FERMT3, FIS1, FLI1, FLVCR1, FMNL1, FOXK1, FOXN4, FOXO3, FPGS, GATA1, GATA2, GATC,
GCN1, GCSH, GDF11, GFI1B, GLRX5, GLS, GLTP, GOLGA6B, GPATCH8, GRSF1, GRXCR1, GSE1, GSTM4, GSTP1, GTF2A1L, GTSE1, H1-2, H1-4, H2AC25, H2AC7, H2AZ2, H2BC14, H3C1, H3C3, H3C4,
HEATR6, HES3, HEXIM1, HID1, HK2, HNRNPA0, HNRNPA1, HNRNPA2B1, HNRNPR, HOXA11, HOXB4, HOXB5, HSD17B10, HSPA6, HUS1, ICE2, ICMT, IL2RG, IMMT, IMPDH2, IPMK, IPPK, ITGAV, ITGB3, ITPK1,
IWS1, JAK1, JAK3, JPT1, KATNB1, KCTD10, KIAA1143, KIF14, KIF18B, KIFBP, KLHL35, KMT2D, KNTC1, KPNA2, KRABD2, KRT33A, KRTAP4-3, KRTCAP2, LAGE3, LAMTOR4, LCMT2, LCN15, LDB1, LENG8, LIAS,
LIMD2, LLPH, LMO2, LRP2, LRRC57, LSM12, LTF, LTN1, LUC7L2, MACIR, MACROH2A1, MANF, MAP2K2, MAPRE1, MARCHF5, MARCHF9, MBLAC2, MBTD1, MCMBP, MCUR1, ME2, MEAF6, MED19, MEF2C, MEMO1,
METTL1, METTL17, METTL23, MICOS10, MIIP, MIPEP, MLLT6, MLX, MOS, MPV17L2, MRPL12, MRPL14, MRPL15, MRPL17, MRPL19, MRPL3, MRPL40, MRPL50, MRPS18B, MRPS18C, MRPS28, MRPS30, MRPS31, MT2A, MTHFD1,
MTO1, MTRF1L, MXRA7, MYB, MYBL2, MYCN, MYG1, MZT2A, NAA30, NAMPT, NAT16, NCDN, NCMAP, NDE1, NDUFA2, NDUFA6, NDUFA8, NDUFAF3, NDUFAF6, NDUFAF7, NDUFB11, NDUFB4, NDUFB5, NDUFB6, NDUFB8,
NDUFC1, NDUFS2, NDUFS3, NDUFV3, NFATC2IP, NFE2, NFU1, NGLY1, NIPBL, NME2, NMNAT1, NOA1, NPEPPS, NR0B2, NRBF2, NSMCE1, NT5C, NUDT11, NUTM2A, NUTM2G, NWD1, NXT1, OAZ1, OGA, OPN4,
OR2T2, OR4K1, OR6F1, OST4, P2RY6, P3H4, PACS1, PACSIN3, PAGR1, PAXIP1, PBX2, PC, PCSK9, PDCD6IP, PDCL, PDS5A, PEX19, PEX6, PGBDF, PHF12, PI4K2A, PI4KB, PIGS, PKP2, PLEKHM1,
POC1A, POLQ, PPA2, PPCDC, PPL, PPM1D, PPM1G, PPM1J, PPP4R3A, PRDX2, PRKRIP1, PROCA1, PRPF39, PRRC2A, PRRT2, PSMB11, PSTK, PTBP1, PTCH2, PTGES2, PTP4A2, PTPRF, PTPRU, PYURF, RAC2,
RAC3, RAD51B, RANBP1, RANGRF, RARS2, RBM15, RBM34, RCC1L, RCOR1, RCOR2, REEP1, RELA, REV3L, REXO2, RFK, RGP1, RHOF, RIT1, RNF11, RNF168, RNF169, RNF181, RNF212B, RNF31, ROPN1L,
RPIA, RPP25L, RPRD1B, RPRD2, RRAD, RRAGA, RRP36, RSAD1, RSPH9, RUNX1, SACK1C, SAMD4B, SCAF8, SCG5, SCNN1D, SCYL1, SDHAF1, SDHB, SELENOH, SEPHS2, SERF2, SERINC4, SETD2, SETDB1, SFR1,
SGCA, SH3BP5L, SHROOM3, SIGLEC11, SIGLEC8, SIMC1, SLC19A1, SLC19A2, SLC25A19, SLC25A38, SLC25A5, SLC27A5, SLC29A2, SLC30A9, SLF2, SMG8, SMIM7, SOS1, SP2, SP9, SPAG5, SPI1, SPINT1, SPMAP1, SRSF4,
STAG2, STN1, STX4, SUPT20H, SUPT7L, SUZ12, SYNCRIP, SYNPO2L, TACC3, TADA2B, TAF5L, TAF6L, TAFAZZIN, TAMALIN, TBC1D10C, TBC1D9B, TCERG1, TEDC2, TEFM, TEN1, TESK1, THOC6, TIMM8A, TIMMDC1, TKT,
TLCD1, TLE3, TMEM97, TMSB10, TMX2, TNPO1, TOR1AIP2, TP53BP1, TRIM28, TRIM41, TRIM61, TRIR, TRMT10C, TRNAU1AP, TSC2, TSC22D2, TSEN34, TSPAN1, TUBG2, TWF1, TYRO3, TYW2, UBE2A, UBE2K, UBE2S,
UBE2Z, UBE4B, UBR5, UFL1, UFM1, UMPS, UQCC2, UQCC3, UQCR11, UQCRQ, USP14, USP30, VAPA, VAT1, VKORC1L1, VPS4A, VPS52, WAC, WAS, WDR44, WDR83OS, WDTC1, XTBD1, XYLT2, YTHDF2,
ZBTB16, ZBTB45, ZC3H13, ZDHHC11, ZDHHC18, ZEB2, ZFC3H1, ZFP36L2, ZFP91, ZFPM1, ZMYND8, ZNF143, ZNF281, ZNF593
